Pathway: Tetrahydrofolate biosynthesis
Species: Rattus norvegicus
Database: PANTHER Pathway, Enrichment Map gene sets
Identifier: P02742
Note: members projected from human orthologs

Genes (3):
- Gch1 (GTP cyclohydrolase 1)
- Tyms (thymidylate synthetase)
- Dhfr (dihydrofolate reductase)
